# Mass Lesion

Organism: Homo sapiens
Source: Harmonizome dataset DisGeNET Gene-Phenotype Associations
Set type: phenotype
Association: gene-phenotype associations curated from genetic association studies
Measurement: genetic association by data aggregation from genome-wide association and other genetic association studies

Genes (15):
GRIA2, GRIN1, BRAF, CSF2, PPY, AFP, CALCA, ADAMTS1, CD6, ARSD, GRM3, GRM2, GRIA3, GRIA1, LAMC2

Link: https://www.disgenet.org/browser/0/1/0/C0746408
